microRNA set: PLA2G16
Species: Homo sapiens
Database: miEAA, miRTarBase mature

microRNAs (90):
hsa-miR-1180-5p hsa-miR-1207-3p hsa-miR-1236-3p hsa-miR-1267 hsa-miR-129-5p hsa-miR-1303 hsa-miR-1304-3p hsa-miR-1305 hsa-miR-147a hsa-miR-150-5p hsa-miR-1827 hsa-miR-186-3p hsa-miR-1910-3p hsa-miR-223-5p hsa-miR-2467-3p hsa-miR-30a-3p hsa-miR-30d-3p hsa-miR-30e-3p hsa-miR-3131 hsa-miR-3160-5p hsa-miR-3166 hsa-miR-3190-5p hsa-miR-335-3p hsa-miR-3612 hsa-miR-3652
hsa-miR-3664-5p hsa-miR-3667-3p hsa-miR-367-5p hsa-miR-3672 hsa-miR-3675-3p hsa-miR-377-5p hsa-miR-3926 hsa-miR-4257 hsa-miR-4423-5p hsa-miR-4430 hsa-miR-4514 hsa-miR-4524a-3p hsa-miR-455-3p hsa-miR-4639-3p hsa-miR-4659a-3p hsa-miR-4659b-3p hsa-miR-4661-5p hsa-miR-4662a-5p hsa-miR-4684-5p hsa-miR-4692 hsa-miR-4695-5p hsa-miR-4750-3p hsa-miR-4753-3p hsa-miR-4768-5p hsa-miR-4797-5p
hsa-miR-5007-5p hsa-miR-500a-3p hsa-miR-5010-3p hsa-miR-5089-5p hsa-miR-512-5p hsa-miR-548c-3p hsa-miR-548m hsa-miR-548s hsa-miR-5692a hsa-miR-574-5p hsa-miR-6086 hsa-miR-611 hsa-miR-619-5p hsa-miR-622 hsa-miR-650 hsa-miR-6501-5p hsa-miR-6506-5p hsa-miR-6511a-5p hsa-miR-6515-3p hsa-miR-6516-5p hsa-miR-665 hsa-miR-6734-3p hsa-miR-6787-3p hsa-miR-6794-3p hsa-miR-6800-3p
hsa-miR-6804-3p hsa-miR-6809-3p hsa-miR-6818-5p hsa-miR-6823-3p hsa-miR-6832-3p hsa-miR-6833-3p hsa-miR-6840-3p hsa-miR-6844 hsa-miR-6864-3p hsa-miR-6867-5p hsa-miR-6885-3p hsa-miR-7114-3p hsa-miR-744-3p hsa-miR-8055 hsa-miR-8083
